GO term: negative regulation of actin filament bundle assembly
Species: Mus musculus
Database: Gene Ontology annotations
Description: Any process that stops, prevents, or reduces the frequency, rate or extent of the assembly of actin filament bundles.
Identifier: GO:0032232
Synonyms: down regulation of actin filament bundle formation; down-regulation of actin filament bundle formation; downregulation of actin filament bundle formation
Parent terms: is a regulation of actin filament bundle assembly; is a negative regulation of cytoskeleton organization; is a negative regulation of supramolecular fiber organization
Regulates: negatively regulates actin filament bundle assembly
Child terms with annotated genes: negative regulation of stress fiber assembly (34)
Aspect: biological process
Evidence codes: IDA direct assay; IEA electronic annotation; ISO sequence orthology; ISS sequence or structural similarity

Genes annotated directly (8):
- Cfl1 (cofilin 1, non-muscle): involved in, ISO; IEA
- Dbn1 (drebrin 1): involved in, ISO
- Map3k1 (mitogen-activated protein kinase kinase kinase 1): involved in, ISO
- Pfn1 (profilin 1): involved in, IEA; ISO
- Prkn (parkin RBR E3 ubiquitin protein ligase): involved in, IEA; ISO
- Rab40b (Rab40B, member RAS oncogene family): involved in, ISS; IEA
- Shank1 (SH3 and multiple ankyrin repeat domains 1): acts upstream of or within, IDA PMID:19208628 | involved in, IEA
- Shank3 (SH3 and multiple ankyrin repeat domains 3): acts upstream of or within, IDA PMID:19208628 | involved in, IEA

Further genes annotated to more specific terms (33):
Rhpn2, Dlc1, Tacstd2, Was, Arhgap6, Arhgef18, Met, Ppp1r9a, Ppfia1, Stmn1, Kank3, Cgnl1, Wasf2, Arap1, Oaz3, Coro2b, Tmeff2, Arhgap28, S1pr1, Clasp2, Tmsb15b2, Myoc, F11r, Kank2, Pak2,
Phldb2, Clasp1, Pik3r1, Rhpn1, Inpp5k, Kank4, Tjp1, Frmd7
